Organism: Homo sapiens
Source: Enrichr library DisGeNET
Set type: genes associated with a disease
Resource: https://www.disgenet.org

Genes (13):
CES1 ERCC4 FASLG GJA1 IGSF1 PNO1 PPP3CA PTBP1 RBMS3 SOX9 SRRM2 SRY TSC22D3

Set: Testicular Diseases
